TRAPP complex
Danio rerio, Gene Ontology annotations

A large complex that acts as a tethering factor involved in transporting vesicles from the ER through the Golgi to the plasma membrane. A TRAPP (transport protein particle) complex has a core set of proteins which are joined by specific subunits depending on the cellular component where a given TRAPP complex is active.

Identifier: GO:0030008
Synonyms: transport protein particle; transport protein particle complex
Parent terms: is a vesicle tethering complex; is a intracellular protein-containing complex
Child terms with annotated genes: TRAPPII protein complex (4); TRAPPIII protein complex (1)
Aspect: cellular component
Evidence codes: IBA biological aspect of ancestor; IEA electronic annotation

Genes annotated directly (3):
- trappc12 (trafficking protein particle complex subunit 12): part of, IBA
- trappc6b (trafficking protein particle complex subunit 6B): part of, IBA
- trappc1 (trafficking protein particle complex subunit 1): part of, IEA

Further genes annotated to more specific terms (5):
trappc10, trappc13, trappc14, trappc2, trappc2l
